organelle part (part 2 of 3)
Homo sapiens, Harmonizome dataset GO Cellular Component Annotations 2015

Any constituent part of an organelle, an organized structure of distinctive morphology and function. Includes constituent parts of the nucleus, mitochondria, plastids, vacuoles, vesicles, ribosomes and the cytoskeleton, but excludes the plasma membrane. (Gene Ontology, GO_0044422)

Link: http://amigo.geneontology.org/amigo/term/GO:0044422
Set type: cellular component

Genes, continued:
SNAPC5, OSTM1, TRIM45, SLC33A2, CUL2, SMARCA1, REV1, HOXD11, RPS6, RPS15, PHC2, MED1, EXOC7, ANP32E, NIPSNAP1, PEMT, POLR1D, API5, F2, PPP2CB, CNGA2, ATN1, FAM110C, TEX101, SNCG,
SETMAR, HS3ST2, NTRK1, PIGO, CYP17A1, KRTAP1-3, GEMIN2, EZH2, CEP95, MED9, RNF103, PITPNB, IFT52, DIO3, DRD1, EHD1, KMT5B, KIFC2, ROMO1, MAML3, HBEGF, NDUFS6, KRT18, STK11IP, ABRA,
ABCA4, RAB40AL, MTARC2, CENPC, APBB1, B3GAT3, CHERP, SMPD3, SMAD3, PRMT1, SPRTN, CRYAB, PLK1, TMUB1, PJA2, KIF15, ZDHHC9, ESCO1, TOMM20, CTDP1, ATXN7, H2BC13, ATP8B1, PDE6A, CFAP46,
VHL, RAB8A, EIF2AK3, MIF, RPAP2, KHDRBS1, UGT1A8, NDFIP2, VRK1, MLIP, IRAK4, NDUFAF4, RNASEH2B, CALN1, IL37, RANBP2, MYBPC3, TXNDC5, NR2E1, PHB1, GTF3C1, CUBN, SDHAF4, FAHD1, PECAM1,
BRSK2, B3GALT1, FAM111A, KRT36, GOLPH3, GALNT15, NR2C2AP, HMGN2, RAB13, SUPT20HL2, SLN, RPS7, MLH1, TSPO, P4HA2, DLST, PRPF18, KIDINS220, DLX5, MAF1, GALNT5, DYNLRB1, KNSTRN, RRS1, DHRS1,
PNPLA7, NACC2, CAVIN1, MYH2, HNRNPF, EHF, NDUFA12, IFT74, PRDM14, PAGR1, TSKS, NDUFB1, ESPL1, H1-2, COL1A2, MOAP1, NOL12, SLC25A40, ECE1, ACSM1, SLC2A9, TMED10, NFS1, MRPS21, HACD4,
HIC1, CYP3A7, NPNT, HIRA, TPP2, MTERF4, NEFM, ST6GAL1, CLU, ANTXR1, TAF5, WHAMM, FGB, CAT, GAR1, YME1L1, CHD6, TSHZ3, ADAMTS7, MRPL12, SURF1, RPP40, RPS21, SMPD4, NCALD,
CNGA1, UPF3B, NR2F6, RAC1, KDM4D, MOXD1, AURKB, GMEB1, ELOVL7, EI24, MED30, NOL7, TUBA1A, MAP3K5, YES1, CAPN2, ERGIC2, SPTB, SMPX, LONP1, PSMB3, ATP11C, MRPL24, KRTAP16-1, MRPS35,
PTCH1, ST3GAL4, SNX17, ERP27, SLC9B2, RAB9B, ATP8A1, BLOC1S6, CLVS2, ZBED6, TPM2, GABARAP, MTA1, TSPAN1, RAB40B, GCFC2, ESRRA, KLHL42, TOMM20L, FHL2, SLC12A4, HSPA1L, HUS1, RPL8, GTF2A1,
DCTN5, MEF2A, CNGB1, NUP155, ENPP1, MORF4L1, ACTA1, SYPL1, MYO5A, ANKS4B, AK3, CEBPE, MYH7, ATP5F1D, TXNDC12, ELOVL2, DDB1, RPS6KA6, COG5, GOLGA4, KDM6B, TSC1, KRTAP11-1, MYO1B, TOR1AIP1,
ZNF106, DNHD1, GNAZ, SEZ6L2, UTP14C, TCF7L1, PSMF1, RND2, ZMPSTE24, ZRSR2, RANBP9, RASGRP1, GPLD1, TMEM106B, DSP, KRTAP9-6, CREBBP, KRTAP24-1, FDX1, C10orf90, POLR2L, ARG2, FGF1, TMOD2, UBXN8,
HSCB, HNRNPA1L2, UGT3A1, PEX12, H2BC26, FLT3, RTN2, SLC6A17, ZBTB26, CPT2, MYRF, RAB3D, HMGN1, DGAT2L6, HACD2, FNDC3A, TWNK, RAB3B, NOTCH4, FMR1, TOPBP1, MRPS16, RANBP17, TRPV4, CEP76,
BBS1, EOGT, DKC1, ZBTB17, EML1, ARID5A, HAUS6, KRT19, IBTK, CYP2C8, SIN3B, SKP2, PPP1R12A, SLC35B4, KDELR2, MAFF, AGPAT4, KLF1, PDCD4, TMED4, CYP2A13, EMC3, CSTF3, DXO, LMOD2,
KRTAP3-2, HID1, KIF2C, ANKS1A, ADAM8, SP1, TOR1A, OSBPL3, NR1D1, MBD6, LIN52, MBTPS2, ACAT2, ANLN, TRIM25, RESP18, RAB30, CD2BP2, GNAI1, NIP7, HTT, MYO1D, PCSK1, CSTB, LCP1,
PDIA2, MUCL1, NEFL, SRP72, RAD23A, OR2A4, SMARCC2, TMBIM4, CD14, TLR6, CLTA, DHX9, TIMM10B, VAMP1, MYBPC2, SDHC, SNRPE, PRKD1, ZMYND10, ELF1, PYM1, CDX2, NR6A1, FAF1, SLC25A30,
NR4A3, CSE1L, APP, SPC25, GNAQ, AP5M1, PHLPP2, THOC7, SPCS3, VPS37D, SUMO1, SDHD, UNG, ZNF480, JUNB, ORC2, PRDX5, SLC39A1, PMEL, FLYWCH1, RIOX2, ABCB7, WDR4, SLC25A42, KRTAP9-9,
BCAS2, SPO11, SYNE4, BARX2, GBP1, CALHM1, PRCC, TMEM237, CAPN3, MRPS6, CAV3, TM9SF1, FBXO11, NPM1, HNRNPA3, ENC1, GNPNAT1, SAMHD1, SPI1, CCDC62, GINS4, OXR1, MYOT, RAB1A, YBX2,
CUTC, BIN3, DDX5, KRTAP10-6, KRTAP4-3, ROCK2, STX17, EXOSC9, FUT1, RPRD1B, DEDD2, NDUFB8, SHANK3, KRT14, NDRG1, NMD3, POLR2A, GNGT1, BABAM1, H4C7, WASHC1, TPTE2, FKBP10, MTA2, LSM6,
SLC27A2, UCHL1, TRIP4, ABLIM1, CEP104, RAB2A, IFT27, CHST5, RNF6, NDUFS8, MTX2, PTPN1, FBXL14, ACSM4, ATAD3A, SYVN1, MRAP, DGKI, MICOS10, PIP4P2, MAML2, MUC13, HOMER2, SASS6, MMP27,
RAB5C, SPACA3, CFL2, SMURF2, SUFU, BAAT, STX16, CIMAP1D, PRM2, PLEKHF1, TGS1, WRAP53, KLHL22, ACER2, OBSCN, MTMR8, GRM6, GCH1, CACNA1D, IMMP1L, MMP11, RPL29, KRTAP25-1, SELENOK, NRBP1,
GDAP1, BECN1, B3GAT1, PTGES2, HNRNPH2, RAD21, DIPK2A, ODAD1, NR2F1, PHF2, DIS3, MEN1, BLOC1S2, SLC25A14, DERL1, ASF1A, LEPROT, PEX7, HSD17B12, STAG1, ABCA5, LZTS2, MTX1, GLIPR2, TLE4,
RCOR2, G6PC3, ACSS1, TPST1, IFT38, EML4, P2RX1, RARS2, HSF4, WFS1, LDOC1, CKS1B, UQCRFS1, RPA3, MAS1L, SERPINB13, EXOSC4, LMOD3, OSBPL9, DGKZ, SRP54, MED29, HHIP, ZBTB42, LST1,
TAS2R16, CILK1, POLDIP3, RPRD1A, SLC30A1, JMJD6, P4HA3, RPL38, NRP1, ZCCHC17, CD164, BCL9, STX10, VCAN, NUDT16, IFI30, CAND1, ARID2, MACROH2A1, YWHAB, KRTAP20-3, SKA2, BANP, CCNQ, VPS54,
RPL12, APLF, AGAP2, UGT2B4, DDX54, ACSM2B, POLA1, JPH3, MED25, STARD9, SARAF, ADIRF, WHRN, USP20, TTC1, DYNC1I1, HDAC9, KRT75, MAD2L2, DDX42, RPL41, BBS7, ITPR2, ATP2A1, NUCB2,
NSD1, LY96, DDX24, TXNDC16, KRT17, GID8, NR5A1, GRXCR1, CDC50A, SLU7, SLC7A5, ORC1, CMYA5, TEAD3, BRWD1, RRM2, RPS2, MAEA, SLTM, MYF6, SHQ1, BCL11A, TAFAZZIN, BRPF3, BRD1,
B4GALNT1, COA3, HSD3B2, NOL3, SNX22, PRELID3A, GRPEL2, SHISA2, PRDX1, COX7A2, CPSF2, TXNL4A, NOCT, CDK4, SMC4, ALDH6A1, CEP128, TXNDC2, SNAPC2, TINF2, ALOX5, UTRN, PDLIM3, PLN, ELP4,
PRF1, TBK1, TRDN, KRTAP21-2, PDCD6, CARMIL1, KIFAP3, AHCTF1, SIL1, ATRIP, FCGR1A, P3H2, ZWILCH, DDX50, KRTAP19-1, ZMYM4, GEMIN4, COPS8, UGT1A6, PIGK, TRIM27, HIC2, MYL3, UGT1A1, HNRNPUL1,
MRS2, SNAP23, LMAN2, CHGA, SAMM50, PM20D2, ETFDH, FBXL3, TENM1, CYP2F1, RPGR, CDV3, NDC80, SMC1A, SLC35C1, DACT1, FASLG, USH1C, HDAC8, RAB3A, COX20, RBM39, LATS2, SPAST, NR1H2,
EID2, QPCTL, ACTR3C, TMEM130, TEAD2, HDAC5, CCAR2, SYTL4, ZNF12, NOAZFP, ARSL, MTUS1, CLN8, PPP3R1, DCAF13, ARFGEF2, PDE6G, RGS20, SNRPD3, RBM4, ALKBH1, COL4A3, FKTN, KIF18A, BIRC5,
RCE1, CCNE1, SLC3A1, RPL21, EPS15, MED6, SH3BGRL2, ARL4A, TIMP1, XRCC4, WLS, RPS15A, SEPTIN6, SELP, VPS25, MAPT, GALNT8, SFXN4, RARS1, EDEM3, NAPA, CEP170, MTMR3, TXNDC11, XPO7,
ARFGEF3, ENTPD4, RPS10, MIEF1, ANKRD1, CLCA1, SEC11C, RNF180, UBE2U, ZW10, RACGAP1, IRF2BP2, SNX8, ALG1, RBM7, ATP9A, TMEM174, MARCHF1, IMMT, MMUT, ACTG1, LOC102724334, SORL1, SMAD9, UBE2Z,
ATP10B, PIGS, G2E3, PATZ1, KRTAP5-3, EMP2, POFUT3, GFM2, EXOSC5, POLR3G, RBM25, SMARCD1, PFDN2, LSM8, GCKR, SON, OS9, SYNPO2L, NOTCH2, SLC25A34, MYO19, RMDN2, ATP13A1, REEP4, TPR,
MAPK1, NFKB2, RRP9, KMT2D, INSM1, GABARAPL2, RTN1, SERINC5, LCTL, MUC15, UGT1A4, FGD2, COQ3, MRPL4, FLACC1, NOSIP, STUB1, KRTAP15-1, AGPAT5, STON2, CUL7, MORC2, EYA3, HNRNPH3, CLTC,
ZNF148, CYP26C1, TDG, TP73, HNF4A, SPAG17, GOLGA8B, HAND1, ATP5MJ, COL24A1, COL13A1, MYOM3, ZDHHC6, KHDRBS3, PPARG, ST8SIA1, SMNDC1, SYPL2, SLC39A4, MLLT10, OXCT1, NR2E3, PPP1R9B, SNX33, GALNT16,
DNAJB4, ZFYVE1, TMEM109, TXN2, HDGFL3, CCDC106, SLC35B1, NAV1, WRAP73, PALS1, MYBPC1, IQSEC2, SYT7, TDRD7, MLXIP, YPEL4, NCAPG2, CBX1, DSCC1, IQGAP1, PEX2, NOL4, SLC4A1, USP33, KRT76,
TTC9B, DDX3X, RNF216, ITPRID2, CP, MYB, SDCBP, SLC25A29, TOMM6, CEP70, SPTLC2, NOSTRIN, JSRP1, RPS23, RPS3, ATP6V1E1, STAU1, PDE12, CAPN7, TERF1, RIC8B, PHC3, GATA3, PDGFB, SEC61A2,
KLHL21, EDNRA, KRTAP5-9, LTF, SPMIP4, CRYL1, MMS22L, TACO1, CHST12, ART1, APC, PLOD1, PDE6B, LYRM4, SDHA, MRPL20, ARFGAP2, POLR2K, TLR3, SBF2, LMAN1L, TRIB3, ZNF750, PPHLN1, ACADVL,
PALM, EIF3B, BLMH, TEP1, SKIC2, FAM161A, PNPLA3, RECQL5, LBR, FEN1, MRTO4, MTUS2, ATP6V0E2, SLC25A18, CYCS, MAN1B1, RPAIN, KRTAP6-1, SENP1, CYB5A, CDCA7, HSD17B10, PIP4K2B, SLC50A1, SREK1,
KDM5B, TRIQK, LFNG, CYTIP, NUCLEOLIN, KIF18B, CEP43, SNRPD2, IFI16, DNALI1, NF2, SNIP1, PEAK1, CNPY3, CELSR1, TMEM63A, BUB3, ALPK2, MAPKAP1, MYOZ2, DNMBP, CDC7, BMP2K, ARPP19, COQ4,
MAP4K2, RBMX, TTLL5, DMPK, UBE2O, RHO, FKBP14, PITPNM1, MEST, FOXK2, NEUROD1, EGLN2, UNC119B, BIRC8, SLC4A1AP, APOB, ABTB2, TMED1, SCOC, MICALL1, GNAT2, KCNAB2, MAN1C1, VTI1B, CYP4A11,
BAZ1B, CDS1, SSBP1, PPM1K, PIGX, GTF2H5, NAT8, DPYSL3, KRTAP21-3, SLC7A14, CYP2D6, ABCC6, DMC1, NEXN, HMGCS1, PSMB9, PRKCA, FBXO32, GATA2, ATL3, PRKRIP1, FANK1, PLD3, AP2S1, NHP2,
ETHE1, ARID3A, THEMIS, CENPB, SNX10, MARCHF5, PCF11, CCNO, IRF2BPL, KRTAP4-12, SLC25A48, PSMA1, PPARA, SEC24B, MCM4, SNAP29, ALKBH7, SLC32A1, HSPE1, PRELID1, GPC1, ACER3, SCRIB, KIF4A, WNT4,
ATP5MF, STAMBP, SV2B, SETX, SIGMAR1, CREB3L1, SIRT5, VPS26A, ZNF506, PKP1, NOP53, PRKD2, ABCB8, FBF1, SLC2A1, ATF1, SPPL2C, SNRNP70, DDI2, SPTSSA, PPP1R26, CPT1C, IZUMO1, PHB2, CYP4F11,
AXIN1, C9orf78, RAP1GAP2, TIMMDC1, NUAK1, CDC27, GLIPR1L1, DLG1, RAB15, DAAM1, SSX2IP, MBOAT2, LOC100996750, GOLGA5, CH25H, TRA2A, MXI1, PDE4B, NEFH, TACC3, MRPL21, JUP, PTPRN2, ATP5F1C, ETFBKMT,
ST6GALNAC3, MUC20, COX5A, RPA4, C2CD3, KMT2C, CCSAP, PPP1R10, SRPRB, IRF2BP1, SLF2, SHANK2, AFF1, HPS6, RPL37A, TOP1MT, EXOC3, MGAT5, NBEA, FYRD1, CC2D2A, CPLANE2, PRDX3, CHFR, RGS2,
EFHC1, NIPBL, ESYT3, STAT5B, DNAAF19, PIBF1, CASP8, DNAJC13, IRAK2, DEDD, NANOG, NR1H4, ZNF385A, CLNS1A, ROR2, PSMA4, MFF, DHDDS, CSNK2B, ORC6, CCDC86, CA5A, TLK2, ECT2, ODAD2,
SRD5A3, ACOT13, STK35, PKD2L1, UNC93B1, POLR3GL, LRRC8D, BACE1, POMGNT2, BMP10, WEE1, GAL3ST2, FDXR, PTPDC1, ERAP2, MBOAT4, GDAP2, SLC25A36, TRIAP1, ALG8, MTIF2, SPAG1, SART1, TRIM72, RANGRF,
AGFG1, DOCK1, TMEM33, FAM193B, NUP88, FOXN2, NPM2, RCN3, EXTL1, DLGAP5, PARS2, DEFA6, GCDH, E2F3, BNIP1, SPAG6, AK6, GRIA3, CENPL, IDE, STMN1, NUB1, EGLN3, MCCC2, TTLL9,
DDX41, APOBEC3G, RNF13, GALNS, HMGCL, H2AC6, PNN, BIN1, FOXC1, PID1, SCRT2, ACADS, SORBS2, MDH2, XRCC6, HLA-DRB3, HSP90B1, ZNF143, CLINT1, UQCRC1, NDUFS7, DNASE1, PTK2B, KIF27, SLC44A1,
EGR1, TUBA1B, BNIP3L, IKBIP, ZNF473, DCT, STAR, UGT1A10, ROM1, THRA, SPINK5, HSF1, RPS3A, DCTN2, ZNF146, STAB2, SEC13, ACSL5, TUBGCP3, MTARC1, VDAC3, HOXB7, CHD8, ALG5, HNF4G,
RREB1, XIAP, HOXA3, GTSE1, MGAT4B, MMAA, H2BC21, LUM, IVNS1ABP, TOX2, ATP1B4, RAB22A, PHOX2A, KRT16, NUP210, NUP35, POP7, POLB, KCNE1, CEBPA, UBAP2L, NRAS, FMO5, UQCRC2, KIF9,
LEFTY2, CCNL1, DIPK1B, HOXA2, ZNF217, LMOD1, GPC3, GPR161, RER1, PRPH, WDR27, GRK5, SMDT1, GTF2A2, C16orf46, DCLRE1A, COL4A2, TPPP3, NPC1, ICE1, CASC3, NUFIP1, SOD2, STAG3, HSD17B6,
RHOU, MICALL2, TLE3, COA1, ISG20L2, COL3A1, H1-6, TCIRG1, TGFBI, FLVCR1, COPZ1, NOLC1, DFFB, CCDC61, RNF212, RPS6KA1, MAP3K2, FOXD3, CEP63, NDUFC2, TRRAP, PITPNC1, CYB5R5, GAS2L3, ARPC3,
CALU, MPLKIP, RFXANK, CCDC77, COG3, SRRT, CREB3L3, KAT7, ANAPC16, CPT1B, GIMAP1, DZIP1, NDUFA2, TMEM115, RUNX3, MECP2, NDUFB7, GABRA2, HEY1, DSN1, SIRT6, ANKRD2, RPL15, UQCC2, AWAT2,
TXNIP, SNUPN, PARG, RFNG, NKAP, CCNF, GPBP1, PEX3, FSD1, STAM, COX5B, BDNF, LSM7, CCDC92, MAD1L1, GTF2I, PSMB1, DUT, LGR6, LRIG3, BCO2, CACNG8, URI1, ZFYVE16, TMED6,
DNAI1, PCYT1B, SLC39A7, SEC22B, CPOX, PXMP4, SCAF11, DHX8, MKNK2, TFAM, TSEN15, ABLIM3, RTN3, ARID5B, KLF5, BTBD8, TAOK2, ETV6, NUP42, TUT1, NDUFS1, HACE1, SLC15A4, KIF20B, PLPP7,
COQ10B, PTGS2, MT-ND3, GNL3, KRI1, MYO6, KDM4B, MIDN, C19orf47, GUCA1A, TFPI, GK, TACC2, EHD4, CHCHD5, TMEM70, RPL26L1, TNNC2, KLF4, MYORG, H2BC12, DNAH9, WDR3, HSD17B3, ZNF622,
NUS1, CGRRF1, MED13, ACLY, HERPUD1, AP1S2, SLC2A4RG, DDX1, ESD, DAG1, CYP4F22, SYCP2, GSTK1, RPA2, UQCRH, YY1, VAMP4, DYRK1A, HTRA2, B3GNT6, NDE1, MLLT1, GUCY2D, SP3, RPLP1,
SHROOM4, ARL6IP4, KDM5D, XPO6, CYLC1, AEN, ALG6, DNAJC7, COMMD1, AFF3, SRSF12, SF3B4, TNNI2, UGT2B11, MTOR, HNRNPA0, CYP24A1, MIPEP, RRAGA, MYLK2, CCIN, TRIP11, FZD6, CHMP5, TMEM67,
PPP1R42, TIMM44, PCM1, JARID2, CD9, RNF40, SYT1, GOLGA1, B3GNT9, ERMP1, COL6A1, CIAO1, ELL, THUMPD3, TGFB1I1, TMEM132A, MTMR4, ZNF638, ANKRD11, MRPS17, ADAMTS13, HMGN5, SMARCA5, UGT2B7, CYP3A43,
LRP6, VKORC1, SLC4A7, INTS4, AFF2, CTH, RAD54L, H1-3, ATP2A3, THOC6, CRIPT, HSP90AA1, XRCC3, NDUFS3, PTK6, HNRNPR, WAS, KNCN, GPX8, TK2, SEZ6L, H2AX, SIRT3, MLF1, NOP10,
SLC9A8, PRPF31, MYH3, MRPS12, PQBP1, CYP8B1, NOC4L, TRAP1, GUF1, RPL10, SAP30L, IRF2, ZBTB7B, EXOSC10, PDCD7, HARS2, CYP2W1, ANAPC15, KRT222, ST6GALNAC4, HOMEZ, ERLIN1, INTS10, SCAF8, KMT5C,
HEY2, TRAPPC10, MINDY2, CDC23, HSD17B4, STXBP4, RP1, LIN37, KDM6A, ABCC4, RANGAP1, CTSV, HS3ST1, SLC35B3, ZRANB1, NUP85, COL4A1, AGXT2, NCLN, GLA, CCT8, MBTPS1, SPEF2, FAAP24, RPL7,
FSCN2, TXNRD2, LTV1, KRTAP19-4, AMACR, RCC1, SRSF2, CBX7, PCSK1N, CEBPG, PBRM1, VEZT, MCM6, WDR26, EZR, TICRR, RNF2, FMR1NB, KDM5A, MKI67, PRAF2, ADD1, PRELID2, STEAP3, SUPT3H,
GSR, HUWE1, PSD3, CENPF, JDP2, RRP1, PSMA3, KIF2B, LSM10, GLYAT, RND3, TNNI1, GASK1B, COL5A1, EHD3, TLN1, MYF5, VPS51, HGF, RBM8A, CSGALNACT2, GOPC, KIF26A, KRTAP22-1, MT-ND2,
CARM1, DUSP6, KLC1, SUN1, RASSF1, MR1, SDC4, ANAPC10, H1-7, LRPAP1, DCX, MYL2, IMMP2L, IRAK1, BRAP, ARSF, COL16A1, SLC26A11, TMEM59L, PRKAR2B, MPHOSPH9, UBA2, IST1, KATNAL2, VCX3B,
AKT3, PRP4K, GINS3, PLA2G4D, AKAP8L, GRB14, POLRMT, DIMT1, ACTN3, ABCD2, LGALS3, GPAT4, SLC35A2, FLII, RARB, LTA4H, MAPKAPK5, SUGP2, DHX33, HDAC1, TSGA10, PTGIS, ITSN2, PDGFC, KRTAP5-1,
DACH1, AP5B1, DICER1, RBM27, ZFHX3, LMNA, ELP3, PGRMC1, POLE, SPATC1, IQCB1, FOSL2, COX17, TTC19, SLAIN2, SUMO3, SUCLG2, CYB5R3, BCAP31, JADE2, HYLS1, SV2A, GK2, DDX28, FBXL4,
HELZ2, PHF7, GATA1, KDELR3, CBX6, ODAD3, SNX27, PGAP2, MNT, COX6A2, NCF2, WNT1, RPL39, KRT83, TSPYL1, KY, HNF1B, ZFPM1, SPTLC3, ATP6V1G1, NKX2-1, RXRG, GRSF1, SRC, B4GALNT4,
HMGA2, HLA-F, HK1, PSMD9, CEBPB, ZBTB18, PARN, UHRF1, AXIN2, ULK3, NFATC2, TMEM38B, COG1, VAPB, INTS6, GSTM3, CASQ1, KDELR1, GPX7, SYNCRIP, RASL10A, NABP1, SEC62, TOP3B, CTSK,
ALG9, ACOX2, NDRG2, DTX2, SERP2, DERL2, PREB, IRF1, GALC, TAF4, SOX17, CYP2R1, COG2, PTGDS, PSME4, MSL1, PDE4D, SNRNP25, ID3, CDC25B, KRTAP5-4, ACTC1, PKD1, ARFGAP1, A2M,
RIC1, E4F1, CKAP5, CEP112, ETV7, MRRF, RBBP8, KLK6, VTA1, NCAPH, YEATS4, DBT, COX6B2, TGFB1, LGMN, AURKA, CADPS2, RGCC, ENKD1, AKR1B1, COPB2, SLC9A9, WBP4, TYRP1, SCAF4,
PAPOLA, KRTAP4-8, TRIM28, MYH9, SLC25A20, COX6A1, CLIP2, JTB, CERS5, TOE1, KYAT1, COPB1, SUMF2, HBB, KCNA2, DUSP18, SACK1D, RPS29, MAX, RBM34, SLC25A24, SURF2, ELP2, POLN, MSR1,
ARSD, RPL30, MAP3K11, RNF5, SLC51A, CCDC39, TAF2, SP100, COL27A1, CHPF, RASSF10, RASSF7, PSMC5, INA, ANXA1, MED10, SNRPA1, ALKBH3, DEGS2, SYN2, SMARCD2, KCNJ4, AKAP8, APEX1, ARAP1,
PWWP2B, PLA2G4E, UTP25, DYNC1LI2, THOC2, SDF2L1, PIF1, SKIC8, MYEF2, YIPF6, MSTO1, MTG1, CRAT, GFI1B, TIMM10, FHOD3, DPM2, MT-ATP8, ZFR, TIMM23, MT-ND4L, SLC25A23, SPR, MAPK11, NMNAT1,
LRRCC1, BMS1, A4GNT, CACNG3, FKBP6, RPS28, BAD, UBE2D2, MMS19, RBBP5, GTF3C4, CACNG2, CCDC78, ORC4, ERMARD, MGST1, SRCAP, DBF4, MARCHF6, ARL6, PRICKLE1, ST8SIA6, EFHD1, GAPDHS, SUPT20H,
IDH3B, CCHCR1, PARP2, SDHAF1, ANKLE2, SLC25A35, ERGIC3, KIF12, GPR143, WNT5B, APOA1, HSPD1, SYF2, KRT9, MED12L, MIS12, KIF1C, ANK2, RNF144A, ST6GALNAC1, MAPK12, REC8, GRB2, MYL7, TYRO3,
RAP1GAP, FUBP1, YAP1, HDAC10, HHATL, SREBF2, SSH1, NOL9, MRPS2, NLRP6, SRSF5, TH, MAOA, C8orf44, SHMT2, ASPM, TFDP2, GEMIN7, WASHC4, AFTPH, BOK, SARDH, ANPEP, OTC, LIN28B,
CAPN6, SEC31B, MED21, PEX19, PLD1, USH2A, ZSCAN10, RADIL, SPATA2, GALNT2, PDSS1, NCAPD3, NR1D2, ANAPC7, CENPQ, ATP6AP1, ABCB9, PAX6, CDC14B, COL4A4, IFT22, MRFAP1, KPNA3, CDYL, CSNK1A1,
SLC26A7, HMGXB4, AP2M1, CHPT1, POLI, SYBU, MLLT3, YLPM1, COL9A3, WDR45B, CATSPER4, DNAJB11, UBE2J2, UCHL3, PHF12, UBOX5, DNAH14, CEP89, NUSAP1, TNNT3, WDR36, TUBB4A, OFD1, KRTAP10-3, TBP,
TXNL4B, AP2A2, NCK1, MEF2D, MPHOSPH8, PIEZO1, IGF2R, DAPK3, SMAD2, PSMD4, MRPS11, GOLGA8A, RAB29, CGN, SLC18A1, RPS19, DIPK1C, TLR4, WDR83, RBM17, TRERF1, UBE2S, DNAH11, COL28A1, ALG12,
AMPH, RYR2, CPSF4, KRTAP10-1, HPX, CRHR1, SPATA24, LDHA, ADA, KLHL41, DCLRE1B, TNRC18, NIN, MCRS1, LAS1L, SYNJ2BP, GNL2, RAB11FIP1, TMEM9, ZMYM2, KRTAP9-1, OLR1, KRT5, PRKAR1A, ARSG,
DEPDC1, RNPC3, LIN28A, CDH1, RPS20, VAT1, HS3ST4, FRG1, OGT, CYP2C9, KAT2A, DPYSL2, SIRT1, GOSR2, WIPI1, SPATA19, ZNHIT1, SCO2, AKT1, CCDC85B, CCDC124, HSPA5, NR4A2, CYP46A1, MRPS28,
AK1, UGGT1, MYPN, ALKBH2, NDUFS4, MDN1, MED14, TEX261, GPAT2, CDK12, ALG3, CSPG4, DNAJC11, ARFGAP3, CCT6A, A1CF, PRKACA, CORO1B, CALCOCO1, MT-CYB, DTNBP1, TBCE, TMEM14C, E2F5, TNKS2,
COX14, XAB2, LURAP1, CKAP4, ATG12, CYP1B1, HNRNPK, NDUFV1, DNM3, CACNA1C, SGPP2, MEF2C, SYMPK, ANXA11, TARBP2, MED19, SPOP, AP3D1, NTHL1, SNCB, RBMXL1, SH2B2, TCTN3, LMBRD1, LY6K,
KPNB1, ACTR2, SART3, EDNRB, CYP11A1, PCYOX1L, DNM2, PPIH, NELL1, CUZD1, RMDN1, STN1, JAK2, RNMT, KRTAP9-7, CAMK1G, UGT2B17, CETN3, PTPN14, PPP6R3, CDKAL1, RAI1, TPX2, MRPS34, CKAP2L,
PACS2, AIFM2, ATAD1, PAK1IP1, SNAPC4, NOD2, CPE, RAB8B, ATP13A2, WWOX, NXF1, SIX1, PPIL3, CTNNBL1, VIL1, GLI2, SDCCAG8, PLK4, AZIN2, DYNLT1, ZBTB48, SRL, NOM1, ZZZ3, PTPN23,
TMEM201, TLR8, MPV17L, WNT7B, SOX5, CBX8, NDST2, TYR, RNF208, TMEM35A, NEU1, PITRM1, SLC25A6, SERPINA5, HSPB7, MCM10, ANAPC2, TNIK, ZC3HC1, ABCC10, ANAPC5, CEP135, TMEM126B, PSMD11, DHX15,
UXT, PCYT2, TTLL6, GAS2, RPA1, PDE4DIP, FBXW7, NEURL4, FBXO2, TPRN, RAB34, ATG2A, PHF20, CFAP20, FUT9, COL2A1, QRICH1, SNX24, DMGDH, TMC6, CAMSAP2, AP2B1, DPY19L3, ERO1B, TM2D1,
NDUFA10, WDR43, CEP85, EPHB1, MDM2, MRPS18C, TOMM5, FAR1, DNTTIP1, MRPL55, ARHGEF25, AKAP14, FKBP3, GABPB1, SPTBN4, PPID, MNAT1, RNF168, RO60, TRIM33, EIF4ENIF1, INTS3, CEP57L1, CENPO, GFI1,
KRTAP21-1, ATP6V1F, FCF1, UGT1A7, NAGPA, KHSRP, KRTAP4-5, CHST7, GRIA1, CAMK4, SCARA3, LETMD1, TRIM35, N4BP1, ELOVL1, DKK1, UBE2T, RPS4Y1, EVI5, TAP1, ZNF789, REL, DNAJC19, AKAP9, GTF2H1,
LARP1, DENND4B, UGT2B28, RPL28, PPARGC1A, RACK1, U2AF1L4, VPS33A, BFSP2, MRPS14, SLC16A11, ANG, BHLHE40, AAGAB, TCF12, MTPN, OST4, LPIN1, KMT5A, FER, SLMAP, CUL3, PRMT2, NPC1L1, MBOAT7,
SLC26A3, SF3B6, PRLR, DDX19A, GAL3ST3, RCN1, MAGOH, THAP11, KAT14, KCTD13, NUP54, RPL35, ZPR1, SF3B2, PARM1, GATAD2A, ZMAT5, SNRPA, RPP25, KIF6, COQ8B, MAP2K6, DDX17, POLR1G, LHPP,
CABP1, CIRSR, VAMP5, TNKS, HIBCH, NAPB, SNPH, DCPS, SGF29, SDR16C5, C1GALT1, RAC2, ABCD1, ATP9B, LRRK2, SCD5, FXR1, NOP2, VPS72, KRTAP4-1, ALDH3A2, TPGS2, PDK1, RAB1B, HELB,
GIPC1, RPS8, MAP7D2, CHD2, KRTAP6-2, ANKRD28, MED24, MRPL58, PLAGL1, CD1C, HNRNPAB, SETDB1, SLC36A3, H1-4, SLC25A43, PTGS1, CSPP1, POLD1, ORMDL3, KRR1, TUBB2A, LETM1, ALYREF, HRG, GALNT10,
CYBA, PRKAA2, RAB11FIP3, SFXN1, OCIAD2, MUC17, SLC25A53, SNAI2, SNAPC1, FIS1, CCND2, MFSD12, C1orf56, SGO2, DLD, PPP4R2, RHOV, ST8SIA4, NONO, SUN3, PI4KB, ABCG1, ATP6V0A4, TEX10, COPS3,
IL17RD, SEL1L3, CDKN2B, SULF2, PARP3, POLR1E, DYNLL2, RMDN3, TRABD2B, RAB37, REP15, TIMM9, RAB31, ARL3, NPHP1, MACO1, RTCA, TAF15, ACTR8, GUSB, DBH, ANK1, SURF6, STX18, MCM3,
HEMGN, JPH4, FAM110B, EEF1D, GLIS2, ATP6V0B, RPL18A, CMTR1, RPN1, PSMA2, NECAP2, H2AC1, KIF23, MED26, BCHE, ELOB, COL11A2, HLA-DPA1, ASPSCR1, SKI, DPF3, EXOSC7, PPP1R15A, KDM2A, HAUS8,
MECOM, RNF4, SNX5, PRIM1, TJAP1, AP3M2, FSCN1, HLTF, CWC27, TELO2, THOC5, MMP2, CAPRIN2, MYO16, SEH1L, TRIM23, SLC25A19, SYT8, SIRT4, TRIM29, MUC2, ATP6V0A1, CBFA2T3, TPPP, DRD2,
ATP6V0D2, RAB18, OAS3, INTS11, ZBTB34, CD63, SENP2, PRRX1, RUFY1, MAP2, ZC3H14, PEX5, B4GALT7, RBL2, UNC50, GET3, ABRAXAS2, GTF2H3, MAPK8IP3, DNAH6, DNAJC3, KRTAP20-1, VPS28, IRF9, DPF2,
RNASEL, RPS27A, IMP3, CD1B, STX5, ATP5PF, LOC81691, NFE2L2, KYNU, MYH15, HSPA9, IGF1, SOX18, CLP1, NDUFAF3, KCNQ1, TDRD3, ATP8B3, COL9A2, RASSF9, FANCB, SIX2, TSPYL2, RAB28, TNNT1
